GO term: fructokinase activity
Species: Candida parapsilosis CDC317
Database: Gene Ontology annotations
Description: Catalysis of the reaction: ATP + D-fructose = ADP + D-fructose 6-phosphate.
Identifier: GO:0008865
Parent terms: is a hexokinase activity
Aspect: molecular function
Evidence codes: IEA electronic annotation

Genes annotated directly (2):
- GLK1 (glucokinase): enables, IEA
- HXK2 (hexokinase 2): enables, IEA
